Phenotype: Multiple epiphyseal dysplasia
Species: Homo sapiens
Database: Human Phenotype Ontology gene annotations
Identifier: HP:0002654
Parent terms: is a Skeletal dysplasia

Genes with this phenotype in their diseases (10):
- SLC26A2 (solute carrier family 26 member 2): multiple epiphyseal dysplasia type 4 (OMIM:226900); Multiple epiphyseal dysplasia type 4 (ORPHA:93307, very frequent)
- SLC13A1 (solute carrier family 13 member 1): hyposulfatemia with skeletal dysplasia (OMIM:621654, 1/1)
- PEX7 (peroxisomal biogenesis factor 7): adult Refsum disease (OMIM:266500)
- PHYH (phytanoyl-CoA 2-hydroxylase): adult Refsum disease (OMIM:266500)
- TRAPPC2 (trafficking protein particle complex subunit 2): Spondyloepiphyseal dysplasia tarda (ORPHA:93284, very frequent)
- COL9A1 (collagen type IX alpha 1 chain): epiphyseal dysplasia, multiple, 6 (OMIM:614135, 2/2)
- RNU4ATAC (RNA, U4atac small nuclear): Lowry-Wood syndrome (OMIM:226960, 3/3)
- KIF7 (kinesin family member 7): Macrocephaly with Multiple Epiphyseal Dysplasia and Distinctive Facies (OMIM:607131); Multiple epiphyseal dysplasia-macrocephaly-facial dysmorphism syndrome (ORPHA:166024, very frequent)
- MATN3 (matrilin 3): multiple epiphyseal dysplasia type 5 (OMIM:607078)
- EIF2AK3 (eukaryotic translation initiation factor 2 alpha kinase 3): Wolcott-Rallison syndrome (OMIM:226980); Wolcott-Rallison syndrome (ORPHA:1667, frequent)
